Disease: Vitamin B12-responsive methylmalonic acidemia type cblB
Species: Homo sapiens
Database: Orphanet rare diseases and associated genes
Identifier: ORPHA:79311
Parent terms: is a Vitamin B12-responsive methylmalonic acidemia

Associated genes (1):
- MMAB (metabolism of cobalamin associated B): disease-causing germline mutation(s)
